microRNA set: KCNG1
Species: Homo sapiens
Database: miEAA, miRTarBase mature

microRNAs (1):
hsa-miR-324-5p
